# type III interferon-mediated signaling pathway

Organism: Mus musculus
Source: Gene Ontology annotations
Aspect: biological process
Evidence codes: IEA electronic annotation; ISO sequence orthology

The series of molecular signals initiated by type III interferon binding to its receptor on the surface of a target cell, and ending with the regulation of a downstream cellular process, e.g. transcription. Interferon lambda is the only member of the type III interferon found so far.

Genes annotated directly (3):
- Ifngr2 (interferon gamma receptor 2): involved in, IEA; ISO
- Ifng (interferon gamma): acts upstream of or within, ISO | involved in, ISO
- Ifngr1 (interferon gamma receptor 1): involved in, IEA; ISO

Identifier: GO:0038196
Synonyms: type III interferon signaling pathway; type III interferon-activated signaling pathway
Parent terms: is a interferon-mediated signaling pathway; part of cellular response to type III interferon
